vesicle docking activity
Canis lupus familiaris, Gene Ontology annotations

The binding activity of a protein that directly mediates the stable attachment of a transport vesicle to a target membrane, bringing the two membranes into close apposition.

Identifier: GO:0160321
Parent terms: is a membrane-membrane adaptor activity
Aspect: molecular function
Evidence codes: IEA electronic annotation

Genes annotated directly (3):
- STX1B (syntaxin 1B): enables, IEA
- TPRG1L (tumor protein p63 regulated 1 like): enables, IEA
- YKT6 (YKT6 vesicular SNARE protein): enables, IEA
